# COG5

Organism: Homo sapiens
Source: Harmonizome dataset Pathway Commons Protein-Protein Interactions
Set type: interacting protein
Association: protein-protein associations from low-throughput or high-throughput protein-protein interaction data
Measurement: association by data aggregation

component of oligomeric golgi complex 5. The protein encoded by this gene is one of eight proteins (Cog1-8) which form a Golgi-localized complex (COG) required for normal Golgi morphology and function. The encoded protein is organized with conserved oligomeric Golgi complex components 6, 7 and 8 into a sub-complex referred to as lobe B. Alternative splicing results in multiple transcript variants. Mutations in this gene result in congenital disorder of glycosylation type 2I.[provided by RefSeq, Jan 2011] (NCBI Entrez Gene Database, 10466)

Genes (506):
ABI1, ABR, ACAP2, ACSF2, ADRM1, AGK, AMBRA1, ANAPC7, ANKFY1, ANXA6, ANXA9, AP1S1, AP2A1, AP2A2, AP2B1, AP2M1, AP3B1, AP3D1, AP3M1, AP3S1, APC, APPL2, ARAF, ARAP3, ARCN1,
ARF6, ARFGEF1, ARFGEF2, ARFRP1, ARHGAP1, ARHGAP17, ARHGAP18, ARHGAP8, ARHGEF1, ARHGEF10L, ARHGEF2, ARHGEF26, ARL15, ARL2, ARL5A, ARL6IP1, ARL8B, ATG3, ATP6V0C, ATP6V1A, ATP6V1B2, ATP6V1C2, ATP6V1D, ATP6V1E1, ATP6V1H,
ATR, AURKA, BAIAP2, BCAP31, BIN1, BLOC1S1, BLOC1S2, BLOC1S4, BNIP1, CAB39, CALM1, CALR, CASK, CDC23, CDC42, CDC42BPB, CDC42BPG, CDC42SE2, CDIPT, CDK1, CDK11A, CDK5, CHEK1, CHMP6, CHP1,
CIB1, CISD2, CKAP5, CLASP2, CLCN7, CLN5, CLPB, CLTA, COG1, COG2, COG3, COG4, COG6, COG7, COG8, COPB1, COPB2, COPE, COPZ1, CORO1C, CPLX1, CSNK1D, CSNK2A2, CTSA, CUX1,
DCTN2, DDA1, DDB1, DGKQ, DIAPH1, DNM1L, DOCK1, DOCK5, DOP1B, DTNBP1, DUSP3, DYNC1I2, DYNC1LI1, DYNC1LI2, DYNLL1, DYNLL2, DYNLRB1, ECSIT, EGFR, EHD1, EHD4, EIF4A1, ELMO3, ELOC, EPB41L2,
EPB41L5, EPHB2, ERBB3, ERBIN, ERGIC1, ERGIC2, ERLIN2, EXOC1, EXOC2, EXOC3, EXOC4, EXOC5, EXOC6, EXOC7, EXOC8, EXPH5, FERMT1, FGD3, FGD4, FIG4, FLII, FNBP1L, FOLR1, GADD45GIP1, GALC,
GAPVD1, GBA1, GBF1, GDI2, GM2A, GNA11, GNAI2, GNAQ, GNG12, GOLGA7, GOLIM4, GOLPH3, GOLPH3L, GOLT1B, GOPC, GOSR1, GOSR2, GPRC5A, GRTP1, GSK3B, GTPBP1, HAUS1, HAUS3, HAX1, HGS,
HIP1, HIP1R, HLA-B, HOOK1, HOOK2, HSBP1, HTT, ILK, IRF9, IST1, ITPK1, JAK1, KHDRBS1, KIF11, KIF5B, KLC1, KLC2, KLC4, KNTC1, LAMP1, LAMP2, LAMTOR3, LANCL1, LEMD3, LIN7C,
LRBA, LSG1, LYN, MAD2L1, MAP1S, MAP2K2, MAP2K3, MAP2K4, MAPK1, MAPK13, MAPK14, MAPK3, MAPK8, MAPKAPK2, MAX, MCM2, MEFV, MISP, MOB1B, MON2, MOSPD2, MTOR, MVB12A, MVP, MYC,
MYO6, MYOF, NAAA, NAGLU, NAPA, NAPG, NCAPG, NCSTN, NEDD1, NEK6, NEK9, NEU1, NF1, NF2, NIBAN2, NKIRAS2, NRAS, NSF, NUDC, OSBP, OSBPL11, OSBPL3, OSBPL8, OXSR1, PACSIN2,
PCTP, PCYOX1, PDCD4, PDS5A, PDS5B, PDZD8, PGAM5, PHLDA2, PHLDA3, PICK1, PIK3R1, PIK3R4, PITPNA, PITPNM1, PKM, PLA2G4A, PLEK2, PLEKHA1, PLEKHF2, PLIN3, PMF1, POC1A, POC1B, PPM1B, PPP1CA,
PPP1R12A, PPP2R1B, PPP2R2A, PPT1, PRKAA1, PRKAB1, PRKAG1, PRKAR2A, PRKDC, PSAP, PSEN1, PTK2, PTK2B, PTP4A1, PTPN1, PTPN6, PTPN9, PXN, RAB13, RAB18, RAB1A, RAB1B, RAB20, RAB21, RAB25,
RAB2A, RAB35, RAB3GAP2, RAB43, RAB5A, RAB5B, RAB7A, RAB8A, RAB9A, RABL2A, RAC1, RAI14, RALA, RALB, RANBP1, RANGAP1, RAP1A, RAP1GDS1, RAP2B, RB1, RBX1, REPS1, RHEB, RHOA, RHOF,
RHOG, RHOT1, RHOT2, RIC8A, RIN1, RINT1, RMND1, ROCK1, RPA2, RPS6KA1, RPS6KA3, RPS6KA4, RPS6KA5, RRAS, RRAS2, RSU1, RUFY1, SACM1L, SCAMP1, SCAMP2, SCAMP3, SCAMP4, SCARB2, SCFD2, SCYL1,
SDF4, SEC22B, SEC31A, SEC61A1, SEC61B, SEC61G, SEL1L, SELENBP1, SEPTIN10, SEPTIN11, SEPTIN2, SEPTIN7, SEPTIN8, SEPTIN9, SFT2D2, SGK3, SH2D3A, SH3BP1, SH3GL2, SH3GLB1, SH3GLB2, SHD, SIGMAR1, SKP1, SLC30A9,
SMAD2, SMAD4, SMC1A, SMC3, SMC4, SNAP23, SNAP29, SNAPIN, SNF8, SNTB2, SNX1, SNX12, SNX13, SNX14, SNX15, SNX17, SNX2, SNX27, SNX3, SNX4, SNX5, SNX6, SNX7, SNX8, SNX9,
SPC25, SPECC1, SQSTM1, STAM, STARD7, STAT1, STAT3, STAT5A, STAT5B, STAT6, STEAP3, STK38, STK39, STOM, STOML2, STX12, STX17, STX18, STX3, STX4, STX5, STX7, STXBP2, STXBP3, SYK,
SYNJ2BP, TAF1, TAGLN2, TAOK1, TAOK3, TAP1, TAP2, TBC1D1, TBC1D10B, TBC1D15, TBC1D17, TBC1D4, TBC1D9B, TELO2, TGFBRAP1, TJP2, TLN1, TM9SF1, TMED1, TMOD3, TNFAIP8, TNK1, TPM1, TPM2, TRAF2,
TRAF3, TRAF5, TRAPPC3, TRAPPC4, TRAPPC5, TRIM28, TSC1, TSG101, TTC19, TTI1, TUBGCP2, TXLNA, UBC, UNC93B1, URGCP, USE1, USO1, USP9X, VAC14, VAMP3, VAPA, VAPB, VASP, VCP, VPS11,
VPS16, VPS18, VPS25, VPS26A, VPS28, VPS29, VPS33A, VPS33B, VPS35, VPS36, VPS37B, VPS39, VPS45, VPS51, VPS52, VRK1, VTA1, WASH2P, WASHC4, WASHC5, WDFY1, WDFY3, WLS, XPO4, XPO7,
XPOT, YIF1A, YKT6, ZFPL1, ZW10, ZWILCH

Link: http://www.ncbi.nlm.nih.gov/gene/10466
